Organism: Homo sapiens
Source: miEAA, miRTarBase mature

microRNAs (3):
- hsa-miR-215-5p
- hsa-miR-335-5p
- hsa-miR-192-5p

microRNA set: CXorf57
